Organism: Arabidopsis thaliana
Source: Gene Ontology annotations
Aspect: molecular function
Further genes annotated only to more specific terms: 964
Evidence codes: IBA biological aspect of ancestor; IDA direct assay; IEA electronic annotation; IMP mutant phenotype; ISS sequence or structural similarity; TAS traceable author statement

Genes annotated directly (95):
- RSH3: enables, ISS PMID:13678909
- AT4G24100: enables, IDA PMID:41812325
- AT3G44610: enables, IEA; ISS PMID:13678909
- AT2G36350: enables, ISS PMID:13678909
- AT5G65530: enables, IBA; IEA
- CKA2: enables, IDA PMID:8061317
- AT4G13000: enables, IEA; ISS PMID:13678909
- WAG2: enables, ISS PMID:13678909
- FEI2: enables, IDA PMID:19017745; IEA
- ADR1 (Disease resistance protein (CC-NBS-LRR class) family): enables, TAS PMID:12906111
- KIN10: enables, IDA PMID:27545962; IDA PMID:28600557; IDA PMID:29216370
- ATPK7: enables, ISS PMID:13678909
- AT5G03640: enables, IEA; ISS PMID:13678909
- PDK1: enables, ISS PMID:13678909
- ALE2: enables, IDA PMID:17376810
- SNRK2.2: enables, IDA PMID:15292193
- SNRK2.5: enables, IDA PMID:15292193
- AT3G17850: enables, ISS PMID:13678909
- CDKC;1: enables, IDA PMID:17468259; IEA
- EDR1: enables, IDA PMID:12492839
- MPK4: enables, IDA PMID:19616764
- AT2G18890: enables, IBA; IEA
- UCN: enables, ISS PMID:13678909
- AT5G49760: enables, IDA PMID:32076270
- S6K2: enables, IDA PMID:9528776; IEA; ISS PMID:13678909
- AGC2-1: enables, ISS PMID:13678909
- SNRK2.7: enables, IDA PMID:15292193
- AT5G35960: enables, IBA; IEA
- MPK12: enables, IDA PMID:19000167
- PHOT2 (phototropin 2): enables, ISS PMID:13678909
- WAG1 (WAG 1): enables, ISS PMID:13678909
- AT5G65600: enables, IDA PMID:28696275
- SNRK2.10: enables, IDA PMID:15292193
- AT4G14350: enables, IEA; ISS PMID:13678909
- UCNL: enables, ISS PMID:13678909
- AT5G24240 (phosphatidylinositol 4-kinase gamma-like protein): enables, IDA PMID:25879253
- CRK2: enables, IDA PMID:32034035
- AT3G13670: enables, IDA PMID:28790150; IEA
- IRE: enables, ISS PMID:13678909
- AT1G49350: enables, IDA PMID:31907295; IEA
- AT2G23070: enables, IDA PMID:27064346; IEA
- D6PK: enables, ISS PMID:13678909
- AT1G03920: enables, IEA; ISS PMID:13678909
- CDC2 (cell division control 2): enables, IMP PMID:17369369
- CDKC2: enables, IDA PMID:17468259; IEA
- AGC1.7: enables, ISS PMID:13678909
- AT2G32850: enables, IDA PMID:37440281; IEA
- MKK7: enables, IDA PMID:16377756
- AT5G60280: enables, IDA PMID:28722654
- D6PKL2: enables, ISS PMID:13678909
- HT1: enables, IDA PMID:16518390
- SNRK2.1: enables, IDA PMID:15292193
- OST1: enables, IDA PMID:15292193
- D6PKL1: enables, ISS PMID:13678909
- AT3G24715: enables, IDA PMID:27641502; IEA
- SNRK2.3: enables, IDA PMID:15292193
- SNRK2.4: enables, IDA PMID:15292193
- SK32: enables, IDA PMID:20128883
- AT4G36180: enables, IDA PMID:32278327
- RBK1 (ROP binding protein kinases 1): enables, IDA PMID:28710770; IBA
- BIR1: enables, IDA PMID:19616764
- FEI1: enables, IMP PMID:19017745; IEA
- AT5G09890: enables, IEA; ISS PMID:13678909
- FLN1 (fructokinase-like 1): enables, IEA; IBA
- CKA1: enables, IDA PMID:7678767; IDA PMID:8061317
- KIPK: enables, ISS PMID:13678909
- AT4G33080: enables, IEA; ISS PMID:13678909
- AT3G10540: enables, ISS PMID:13678909
- FOLK (Phosphatidate cytidylyltransferase family protein): enables, IEA; IBA
- CERK1: enables, IDA PMID:25036661
- BIK1 (botrytis-induced kinase1): enables, IDA PMID:16339855
- AT2G19400: enables, IEA; ISS PMID:13678909
- AT1G45160: enables, ISS PMID:13678909
- WAK1: enables, ISS PMID:8702686
- ARSK1: enables, ISS PMID:7655506
- AGC1.5: enables, ISS PMID:13678909
- AT1G48490: enables, ISS PMID:13678909
- CSK: enables, IDA PMID:18632566
- AT1G61590: enables, IDA PMID:27455051
- GRIK1: enables, IDA PMID:12172024; IMP PMID:17041027; IDA PMID:17237223; IDA PMID:19339507
- PID: enables, ISS PMID:13678909
- AT3G23310: enables, IEA; ISS PMID:13678909
- AT2G44830: enables, IEA; ISS PMID:13678909
- CRY1 (cryptochrome 1): enables, IDA PMID:17073458
- AT3G61080: enables, IDA PMID:15705060; IBA; IEA
- AT1G56145: enables, IDA PMID:36230919; IEA
- PID2: enables, ISS PMID:13678909
- PK1: enables, IDA PMID:9528776; IEA; ISS PMID:13678909
- GRIK2: enables, IMP PMID:17041027; IDA PMID:17237223; IDA PMID:19339507
- MPK1: enables, IDA PMID:28710770
- PHOT1 (phototropin 1): enables, ISS PMID:13678909
- AT2G20470: enables, IEA; ISS PMID:13678909
- AT5G40030: enables, IEA; ISS PMID:13678909
- AT2G01210: enables, IDA PMID:27014878
- AT1G30640: enables, IEA; ISS PMID:13678909

Genes annotated directly: enables, IEA (231):
ACD5, ADK1, ADK2, AT1G03740, AT1G04210, AT1G04280, AT1G04700, AT1G06020, AT1G06030, AT1G06750, AT1G09440, AT1G13350, AT1G16270, AT1G16760, AT1G17160, AT1G17540, AT1G18160, AT1G21590, AT1G26190, AT1G26640, AT1G29730, AT1G29740, AT1G33770, AT1G48430, AT1G49100,
AT1G50390, AT1G51040, AT1G51805, AT1G51830, AT1G51850, AT1G51870, AT1G51910, AT1G52540, AT1G53050, AT1G55200, AT1G56120, AT1G56720, AT1G57700, AT1G61860, AT1G66430, AT1G66460, AT1G67510, AT1G67580, AT1G67890, AT1G70250, AT1G70450, AT1G71530, AT1G72760, AT1G73450, AT1G73460,
AT1G73980, AT1G74330, AT1G74490, AT1G76360, AT1G77280, AT1G78940, AT1G79620, AT1G80380, AT2G01460, AT2G05060, AT2G07020, AT2G16790, AT2G17530, AT2G17930, AT2G24370, AT2G25220, AT2G25760, AT2G28970, AT2G29000, AT2G30630, AT2G31010, AT2G31390, AT2G31800, AT2G34290, AT2G37050,
AT2G40120, AT2G40560, AT2G40580, AT2G41910, AT2G41920, AT2G41930, AT2G42550, AT2G42640, AT3G01085, AT3G03940, AT3G05050, AT3G06620, AT3G06630, AT3G06640, AT3G09010, AT3G13690, AT3G17750, AT3G17770, AT3G19300, AT3G20200, AT3G22750, AT3G25840, AT3G26700, AT3G44850, AT3G45790,
AT3G45920, AT3G46140, AT3G46160, AT3G46355, AT3G46370, AT3G46400, AT3G46410, AT3G46420, AT3G46920, AT3G46930, AT3G47090, AT3G47580, AT3G53640, AT3G57700, AT3G58640, AT3G58690, AT3G59110, AT3G59480, AT4G01330, AT4G02010, AT4G02630, AT4G08800, AT4G10010, AT4G10260, AT4G14780,
AT4G16970, AT4G18250, AT4G19110, AT4G22940, AT4G23050, AT4G24480, AT4G28706, AT4G29450, AT4G29990, AT4G30310, AT4G31170, AT4G31230, AT4G32000, AT4G35030, AT4G35500, AT4G36080, AT5G01850, AT5G01950, AT5G11020, AT5G11850, AT5G12000, AT5G12090, AT5G18190, AT5G18910, AT5G22840,
AT5G25930, AT5G26150, AT5G27510, AT5G27790, AT5G35380, AT5G37790, AT5G39390, AT5G39960, AT5G42440, AT5G43910, AT5G44290, AT5G45430, AT5G49470, AT5G49780, AT5G50180, AT5G51770, AT5G51830, AT5G56790, AT5G56890, AT5G57035, AT5G57565, AT5G57610, AT5G58950, AT5G59660, AT5G62710,
AT5G63940, AT5G66710, ATM, ATMRK1, ATN1, ATPI4K ALPHA, ATR, DGK1, DGK2, DGK3, DGK4, DGK5, DGK6, DGK7, GalAK, GALK, IPK2a, IPK2BETA, LCBK1, LCBK2, MAPKKK13, MAPKKK14, MAPKKK15, MAPKKK16, MAPKKK19,
MAPKKK21, Mik, MOL1, NADK2, NADK3, NAGK, NARA5, NHO1, P5CS1, P5CS2, PEPKR1, PI-4KBETA1, PI-4KBETA2, PK3, PPDK, PRK, PWD, SEX1, SPHK1, SPHK2, SRPK4, TOR, UK/UPRT1, UKL2, UKL3,
UKL4, UKL5, VPS34, VTE5, XK-1, XK-2

Genes annotated directly: enables, IBA (4):
AT1G19600, AT5G57670, FLN2, RBK2

Shown not to apply (2):
- AT5G18700: enables, IDA PMID:19268593
- CRY2 (cryptochrome 2): enables, IDA PMID:17073458

GO term: kinase activity
Catalysis of the transfer of a phosphate group, usually from ATP, to a substrate molecule.
Identifier: GO:0016301
Synonyms: phosphokinase activity
Parent terms: is a transferase activity, transferring phosphorus-containing groups
Child terms with annotated genes: lipid kinase activity (44); NAD+ kinase activity (4); acetylglutamate kinase activity (1); adenylylsulfate kinase activity (8); choline kinase activity (3); dephospho-CoA kinase activity (2); dolichol kinase activity (1); ethanolamine kinase activity (4); glycerol kinase activity (1); glycerone kinase activity (2); hydroxyethylthiazole kinase activity (1); mevalonate kinase activity (1); pantothenate kinase activity (2); phosphoglycerate kinase activity (3); phosphomevalonate kinase activity (1); protein kinase activity (1092); shikimate kinase activity (2); pyridoxal kinase activity (1); riboflavin kinase activity (1); glycerate kinase activity (1); hydroxymethylpyrimidine kinase activity (1); phosphomethylpyrimidine kinase activity (1); phosphoribulokinase activity (1); lipid-A 4'-kinase activity (1); phytol kinase activity (2); inositol 3-kinase activity (1); carbohydrate kinase activity (36); amino acid kinase activity (8); nucleobase-containing compound kinase activity (37); NADH kinase activity (2); gluconokinase activity (1); S-methyl-5-thioribose kinase activity (1); galacturonokinase activity (1); glucuronokinase activity (2); fucokinase activity (1); pseudouridine kinase activity (1); 4-(cytidine 5'-diphospho)-2-C-methyl-D-erythritol kinase activity (1); alpha-glucan, water dikinase activity (2); phosphoglucan, water dikinase activity (1); inositol phosphate kinase activity (14)
